# dense core granule exocytosis

Organism: Homo sapiens
Source: Gene Ontology annotations
Aspect: biological process
Evidence codes: IEA electronic annotation

The secretion of molecules (e.g. neuropeptides, insulin-related peptides or neuromodulators such as serotonin and dopamine) contained within a membrane-bounced dense core granule by fusion of the granule with the plasma membrane of a cell in response to increased cytosolic calcium levels.

Genes annotated directly (2):
- CADPS (calcium dependent secretion activator): involved in, IEA
- CADPS2 (calcium dependent secretion activator 2): involved in, IEA

Further genes annotated to more specific terms (7):
UNC13A, UNC13B, SNAP25, UNC13C, STXBP3, STXBP2, STXBP1

Identifier: GO:1990504
Synonyms: dense core vesicle exocytosis
Parent terms: is a calcium-ion regulated exocytosis; is a dense core granule localization; is a establishment of vesicle localization
Child terms with annotated genes: dense core granule priming (3); neuronal dense core vesicle exocytosis (6)
